# IER3IP1

Organism: Homo sapiens
Source: miEAA, miRTarBase mature

microRNAs (45):
hsa-miR-216a-5p hsa-miR-676-5p hsa-miR-130a-3p hsa-miR-130b-3p hsa-miR-504-5p hsa-miR-16-5p hsa-miR-30e-3p hsa-miR-301a-3p hsa-miR-500a-3p hsa-miR-19b-3p hsa-miR-218-5p hsa-miR-6511b-3p hsa-miR-302c-5p hsa-miR-132-3p hsa-miR-4267 hsa-miR-423-3p hsa-miR-301b-3p hsa-miR-431-5p hsa-miR-4709-5p hsa-miR-7977 hsa-miR-10a-5p hsa-miR-140-3p hsa-miR-138-1-3p hsa-miR-30a-3p hsa-miR-577
hsa-miR-6882-5p hsa-miR-6511a-3p hsa-miR-3666 hsa-miR-4295 hsa-miR-107 hsa-miR-92a-3p hsa-miR-1229-3p hsa-miR-212-3p hsa-miR-6784-3p hsa-miR-155-5p hsa-miR-197-3p hsa-miR-153-5p hsa-miR-6732-3p hsa-miR-1285-5p hsa-miR-29b-1-5p hsa-miR-6832-3p hsa-miR-6862-3p hsa-miR-454-3p hsa-miR-30d-3p hsa-miR-552-5p
